# tracheal lateral trunk posterior branch primordium

Organism: Drosophila melanogaster
Source: Alliance of Genome Resources curated wild-type expression

Posteriorly directed ventral branch of the tracheal primordium that gives rise to the posterior portion of the lateral trunk in each tracheal metamere. It arises as the posterior side of a bifurcation at the ventral end of the tracheal primordium during stage 12. It fuses with posterior branch of the lateral trunk of the next segment to its posterior during stage 14 or 15.

Genes expressed here (2):
- btl (breathless): (embryonic stage 14, RNA in situ) PMID:9374395; (embryonic stage 13, RNA in situ) PMID:9374395
- wdp (windpipe): (embryonic stage 15, RNA in situ) PMID:11804792

Identifier: FBbt:00000244
Synonyms: LTp
Parent terms: is a tracheal branch primordium; is a primary segmental tracheal branch primordium; part of tracheal lateral trunk primordium
